Organism: Homo sapiens
Source: GTRD 20.06
Method: at least one ChIP-seq meta-cluster of the factor in the promoter, -1000 to +100 bp from the transcription start site

Bound genes (390):
SLC12A8, AL590378.1, ZNF749, ENSG00000249572, KRT40, WDR11-DT, IFT56, PRKAR1A, SEMA6D, AL023581.2, ZBTB35, CCDC126, NUF2, LINC01300, ENSG00000261348, WDR11, SLC38A4, KDM1A, HINT1, AL020997.2, PLCE1, NEDD4L, NFE2L2, ZNF222, ARID4B,
IL34, INTS7, GRPEL1, ENSG00000170919, WDFY1, CTNNBL1, EXD3, PKMP3, QSER1, LOC100419928, OR8S21P, BAZ2A, MAP1S, PHLDB1, AC026124.2, ZNF277, OAT, MTMR12, MAP7D2, ENSG00000280734, ZNF233, MIR2113HG, ENSG00000251151, UBE2E3, TCTA,
EP300, ENSG00000250519, H1-9P, AC068580.1, MIR4799, SPRTN, U91324.1, ENSG00000276089, MRPL3, HOXC10, PCDHGA6, AL109945.1, SMIM5, TMEM248, PIK3IP1, Y_RNA, NPLOC4, FOSL2, LINC03235, TOR1AIP1, MTCO3P12, LZTS2, CCL2, PGBD5, PACSIN2,
EXOSC2, PDE6D, ONECUT1, FRA10AC1, LAMP1, H4C1, GGPS1, HMGB1, ENSG00000188002, NEDD4, AC021188.1, AHNAK2, SHARPIN, TPT1, ZNF140, CDC37, BAIAP2, COG3, CDK20, PLCH1, LINC02458, PCSK2, ARMC3, SLC28A2-AS1, TSPAN10,
ACBD5, NOL6, ENSG00000250644, ING1, ESAM, DNPH1, USPL1, ENSG00000213888, ENSG00000242242, GNAL, FOXB2, HTR5A, COPS7B, ZNF527, SMG7, FBN1, S100A2, TTC1, AC107373.2, SOD2, RAB40B, TNFRSF10B, SHISA3, IRS1, ZNF879,
MRPL44, ESAM-AS1, NEDD9, TLE6, SRSF1, DIS3L, MAF1, DDX18, LYRM7, ZNF35, SDC4, IFT172, RBFOX2, VPS13B, RELT, USP6NL, MAN2C1, C19orf47, VAMP8, SPATA20, CBX4, LAMTOR2, DOC2A, MORF4L2, STX12,
MIR191, ENSG00000260669, TSHZ2, AL160291.1, RMP24P1, LINC00869, ANK2, JPX, POLE4, TARS1, ZBTB38, CELF2-AS2, ZSCAN31, SLC30A1, DALRD3, VPS13B-DT, ENSG00000176124, ENSG00000283525, ZNF850, CEBPA, ZMPSTE24, ENSG00000275559, ENSG00000263963, TENT4A, AC010735.2,
ENSG00000228839, INTS5, TRIM15, VTA1, RND1, RGS5, HSPA14, GBA1, USP30, BCRP2, RBBP5, CSTB, SLC13A4, MDP1, ENSG00000230555, SMIM10L2B, ZNF609, CTSD, ENSG00000261424, MTR, MIR3678, MRPL21, ANKRD10, FES, ALG10B,
CHST11, AGPS-DT, AL353708.3, TBC1D20, PLA2G15, CLNS1A, COXFA4L3, PATZ1, ENSG00000267144, NSL1, VMP1, RAMP1, RHOA, ANXA2R, ENSG00000267321, DTL, RCAN2, SENP6, OR1X5P, RNF14, ENSG00000276784, RPL37, EWSAT1, TATDN3, PNMA6E,
N4BP2L2, AL135787.1, PRMT2IP, ZNF134, IGHMBP2, PCDH17, ENSG00000274430, FBN1-DT, GAPDHP22, CDK4, USP54, GFI1, POLR2J4, AC112187.3, RNU4ATAC16P, RBM19, KLF6, ZFP14, NMT2, NKAPP1, DCBLD2, ENSG00000273432, ANO8, SP3, CEBPA-DT,
PTGER2, GMNN, TMCC2, IFI35, NOL4, POP4, RNU7-90P, STK17A, LINC02193, SELENOV, NOXA1, ENSG00000225760, CASKIN2, CLDN23, SMG7-AS1, RNF38, ZNF18, LOC124904732, PA2G4, LOC127814295, NTSR1, MTO1, ESRRA, ATP1A3, HDAC2,
ENSG00000270111, ADD3-AS1, HIBCH, MARCHF9, AL137009.1, ZNF850-DT, THRA, ADRA1D, SF3A3, GNG4, OTULIN-DT, TRA2B, AC010319.5, TBX18, KCNIP1-AS1, GTPBP3, MPP1, ENSG00000273049, ENO3, CLN8, CREB5, MT-TH, SLC17A3, MT-TL2, KCTD9,
GTPBP2, RPS7, RAD52, SEPTIN9, CYREN, MC3R, ENSG00000267022, ENSG00000254929, ENSG00000279453, SSBP2, B3GALT4, CHN2, SSX2IP, ZNF599, ENSG00000259943, ENSG00000230021, BAHCC1, EIF3J-DT, GRB2, CEBPG, EIF3J, FAM149A, ENSG00000233723, SOX21, COQ2,
MT-TS2, TMEM130, MIPOL1, LANCL1, CPS1, MARCHF6, PCF11, LOC124906892, ENSG00000273297, LOC646012, BOLA1, ENSG00000174715, SNUPN, LMNA, SGK1, DPY19L3, RRN3P1, MYO10, PDGFRB, MTND5P11, AC091212.1, IFT46, TEF, SPEG, WWC2,
LRRC17, CDCA2, ANKRD28, RABGGTA, CXXC1, UBQLN4, KDM4B, AC034213.1, SETD5, WTAP, RFX4, DRG2, DSTYK, CDNF, NECTIN3, MED24, B4GALT7, MTRF1, TRAF3IP2, USP40, MIR3650, STARD4, SAP30, SAP30-DT, LIFR,
STIL, ZNF224, ENSG00000250349, JPH1, GSTO1, TSSK3, OTULIN, MARCHF6-DT, MRPS31, TVP23B, ENSG00000249069, MSL2, PRRG1, NDUFAF3, MNT

Factor: ZNF547 (zinc finger protein 547)
